ROCK1P1 (Homo sapiens): relations recorded in curated interaction databases

ROCK1P1 interacts with RBX1 (BioGRID) [PMID 30349055].